NONMMUG027744
Mus musculus, miEAA, NPInter mature

microRNAs (35):
mmu-miR-1192, mmu-miR-708-5p, mmu-miR-328-3p, mmu-miR-30e-5p, mmu-miR-129-2-3p, mmu-miR-3473a, mmu-miR-6921-5p, mmu-miR-6240, mmu-miR-30a-5p, mmu-miR-140-5p, mmu-miR-30b-5p, mmu-miR-18a-5p, mmu-miR-340-5p, mmu-miR-215-5p, mmu-miR-6901-5p, mmu-miR-185-5p, mmu-miR-384-3p, mmu-miR-199a-5p, mmu-miR-670-3p, mmu-miR-882, mmu-miR-495-3p, mmu-miR-30d-5p, mmu-miR-199b-5p, mmu-miR-18b-5p, mmu-miR-28a-5p,
mmu-miR-202-5p, mmu-miR-493-3p, mmu-miR-296-5p, mmu-miR-423-3p, mmu-miR-6395, mmu-miR-192-5p, mmu-miR-376c-3p, mmu-miR-876-5p, mmu-miR-30c-5p, mmu-miR-433-3p
